microRNA set: cell migration
Species: Homo sapiens
Database: miEAA, miRPathDB GO Biological process mature

microRNAs (75):
hsa-miR-708-5p, hsa-miR-125b-1-3p, hsa-miR-33a-5p, hsa-miR-1255b-5p, hsa-miR-630, hsa-miR-9-5p, hsa-miR-1-3p, hsa-miR-7-1-3p, hsa-miR-34c-5p, hsa-miR-19a-3p, hsa-miR-144-3p, hsa-miR-663a, hsa-miR-223-3p, hsa-miR-31-5p, hsa-miR-206, hsa-miR-335-5p, hsa-miR-185-5p, hsa-miR-155-5p, hsa-miR-138-5p, hsa-miR-6825-3p, hsa-miR-203a-3p, hsa-miR-21-5p, hsa-miR-26b-5p, hsa-miR-218-5p, hsa-miR-29a-3p,
hsa-miR-205-5p, hsa-miR-96-5p, hsa-miR-1471, hsa-miR-527, hsa-miR-200c-3p, hsa-miR-34a-3p, hsa-miR-5003-5p, hsa-miR-29c-3p, hsa-miR-143-3p, hsa-miR-429, hsa-miR-1255a, hsa-miR-376c-3p, hsa-miR-125a-5p, hsa-miR-518a-5p, hsa-miR-146a-5p, hsa-miR-422a, hsa-miR-30a-5p, hsa-miR-22-3p, hsa-miR-200a-3p, hsa-miR-199a-3p, hsa-miR-26a-5p, hsa-miR-34a-5p, hsa-miR-184, hsa-miR-200b-3p, hsa-miR-145-5p,
hsa-miR-124-3p, hsa-miR-29b-3p, hsa-miR-625-3p, hsa-miR-135a-5p, hsa-miR-204-5p, hsa-miR-133b, hsa-miR-182-5p, hsa-miR-135b-5p, hsa-miR-27a-3p, hsa-miR-199a-5p, hsa-miR-126-3p, hsa-miR-451a, hsa-miR-140-5p, hsa-miR-153-3p, hsa-miR-31-3p, hsa-miR-448, hsa-miR-214-3p, hsa-miR-495-3p, hsa-miR-181a-5p, hsa-miR-23a-3p, hsa-miR-27a-5p, hsa-miR-128-3p, hsa-miR-543, hsa-miR-139-5p, hsa-miR-101-3p
